neurosecretory vesicle
Homo sapiens, Harmonizome dataset COMPARTMENTS Text-mining Protein Localization Evidence Scores

A large cytoplasmic membrane-bounded vesicle with an electron dense granular core, up to 150-200 nm in diameter, found in neurosecretory cells in the hypothalamus. (Gene Ontology, GO_1990008)

Set type: cellular component
Association: protein-cellular component associations from automated text-mining of biomedical literature
Measurement: association by text-mining

Genes (42):
- PDYN (prodynorphin)
- AVP (arginine vasopressin)
- DBH (dopamine beta-hydroxylase)
- NPS (neuropeptide S)
- INSM2 (INSM transcriptional repressor 2)
- P2RY14 (purinergic receptor P2Y14)
- POMC (proopiomelanocortin)
- CRH (corticotropin releasing hormone)
- PENK (proenkephalin)
- SYNPR (synaptoporin)
- CHGA (chromogranin A)
- RNPEP (arginyl aminopeptidase)
- SYT3 (synaptotagmin 3)
- GDI2 (GDP dissociation inhibitor 2)
- LNPEP (leucyl and cystinyl aminopeptidase)
- SYP (synaptophysin)
- RAB3A (RAB3A, member RAS oncogene family)
- THOP1 (thimet oligopeptidase 1)
- SLC18A2 (solute carrier family 18 member A2)
- PAM (peptidylglycine alpha-amidating monooxygenase)
- REST (RE1 silencing transcription factor)
- CGB7 (chorionic gonadotropin subunit beta 7)
- CGB5 (chorionic gonadotropin subunit beta 5)
- CGB3 (chorionic gonadotropin subunit beta 3)
- CGB8 (chorionic gonadotropin subunit beta 8)
- SYT2 (synaptotagmin 2)
- RAB3D (RAB3D, member RAS oncogene family)
- NPY (neuropeptide Y)
- MYCN (MYCN proto-oncogene, bHLH transcription factor)
- NSF (N-ethylmaleimide sensitive factor, vesicle fusing ATPase)
- NPTX2 (neuronal pentraxin 2)
- CCK (cholecystokinin)
- REN (renin)
- NDUFA5 (NADH:ubiquinone oxidoreductase subunit A5)
- CHGB (chromogranin B)
- P2RY2 (purinergic receptor P2Y2)
- SERPINB6 (serpin family B member 6)
- AGT (angiotensinogen)
- INS (insulin)
- PNMT (phenylethanolamine N-methyltransferase)
- SERPINB1 (serpin family B member 1)
- VAMP2 (vesicle associated membrane protein 2)
